mandible ramus
Mus musculus, Alliance of Genome Resources curated wild-type expression

Identifier: EMAPA:25100
Parent terms: part of mandible
Child terms with annotated genes: mandible condylar process (59); mandible condylar condensation (16)
Aspect: anatomical structure

Genes expressed here (19):
- Bgn (biglycan): (TS23, RNA in situ) PMID:33219434; (TS22, RNA in situ) PMID:33219434
- Col10a1 (collagen, type X, alpha 1): (TS23, RNA in situ) PMID:28800889
- Col1a1 (collagen, type I, alpha 1): (TS23, RNA in situ) PMID:33219434; (TS22, RNA in situ) PMID:33219434
- Dcn (decorin): (TS22, RNA in situ) PMID:33219434; (TS23, RNA in situ) PMID:33219434
- Lef1 (lymphoid enhancer binding factor 1): (TS22, immunohistochemistry) PMID:28800889; (TS23, immunohistochemistry) PMID:28800889
- Mmp13 (matrix metallopeptidase 13): (TS22, RT-PCR) PMID:30822518; (TS23, RNA in situ) PMID:30822518; 1 more
- Mmp14 (matrix metallopeptidase 14 (membrane-inserted)): (TS22, RNA in situ) PMID:30822518; (TS22, RT-PCR) PMID:30822518; 2 more
- Mmp2 (matrix metallopeptidase 2): (TS23, RT-PCR) PMID:30822518; (TS22, RT-PCR) PMID:30822518; 2 more
- Mmp9 (matrix metallopeptidase 9): (TS22, RT-PCR) PMID:30822518; (TS23, RT-PCR) PMID:30822518
- Npnt (nephronectin): (TS24, RNA in situ) PMID:11546798
- Pthlh (parathyroid hormone-like peptide): (TS24, immunohistochemistry) PMID:10530918
- Sox9 (SRY (sex determining region Y)-box 9): (TS22, immunohistochemistry) PMID:28800889; (TS23, immunohistochemistry) PMID:28800889
- Timp1 (tissue inhibitor of metalloproteinase 1): (TS23, RNA in situ) PMID:30822518; (TS23, RT-PCR) PMID:30822518; 2 more
- Timp2 (tissue inhibitor of metalloproteinase 2): (TS22, RT-PCR) PMID:30822518; (TS22, RNA in situ) PMID:30822518; 2 more
- Timp3 (tissue inhibitor of metalloproteinase 3): (TS23, RT-PCR) PMID:30822518; (TS22, RT-PCR) PMID:30822518
- Tnc (tenascin C): (TS22, RNA in situ) PMID:33219434; (TS23, RNA in situ) PMID:33219434
- Wnt4 (WNT family member 4): (TS22, immunohistochemistry) PMID:28800889; (TS23, immunohistochemistry) PMID:28800889; 2 more
- Wnt5a (WNT family member 5A): (TS22, immunohistochemistry) PMID:28800889; (TS23, RNA in situ) PMID:28800889; 2 more
- Wnt9a (WNT family member 9A): (TS22, immunohistochemistry) PMID:28800889; (TS22, RNA in situ) PMID:28800889; 2 more

Further genes annotated to more specific terms (41):
Zfp445, Sp7, Ptch1, Wnt6, Gli1, Vcl, Mepe, Ptch2, H4c3, Gli3, Ihh, Pth1r, Ctnnb1, Dmp1, Lrrc8a, Bmp7, Gli2, Bglap2, Trps1, Sdc1, Fam20b, Bglap, Vcan, Sox5, Fgfr3,
Hspg2, Twist1, C1qtnf3, Fgfr1, Shox2, Sox6, Spp1, Axin2, Acan, Ibsp, Smo, Runx2, Fgfr2, Eif2ak2, Pecam1, Col2a1
